PMC3572392 F4
Homo sapiens, Enrichr library PFOCR Pathways 2023

Study: PMC3572392
Set type: genes read from a pathway figure of a published paper
Resource: https://pfocr.wikipathways.org/

Genes (12):
- CS (citrate synthase)
- FH (fumarate hydratase)
- FLNB (filamin B)
- GAPDH (glyceraldehyde-3-phosphate dehydrogenase)
- GAPDH-PS15
- GPI (glucose-6-phosphate isomerase)
- OGDH (oxoglutarate dehydrogenase)
- PC (pyruvate carboxylase)
- PCX
- PGK1 (phosphoglycerate kinase 1)
- PGM1 (phosphoglucomutase 1)
- PIGQ (phosphatidylinositol glycan anchor biosynthesis class Q)
